Gene list: liver degeneration
Species: Mus musculus (genes given as human orthologs)
Database: Harmonizome dataset MPO Gene-Phenotype Associations
Description: deterioration of the liver due to injury or disease, often accompanied by loss of function (Mammalian Phenotype Ontology, MP_0003103)
Link: http://www.informatics.jax.org/searches/Phat.cgi?id=MP:0003103
Set type: phenotype
Association: gene-phenotype associations from phenotyping studies of knockout mice
Measurement: association by various assays depending on phenotype

Genes (22):
- DPH1 (diphthamide biosynthesis 1)
- EFEMP1 (EGF-like fibulin extracellular matrix protein 1)
- ERCC1 (ERCC excision repair 1, endonuclease non-catalytic subunit)
- GIMAP1-GIMAP5 (GIMAP1-GIMAP5 readthrough)
- GNMT (glycine N-methyltransferase)
- IKBKB (inhibitor of nuclear factor kappa B kinase subunit beta)
- IL6 (interleukin 6)
- LRP1 (LDL receptor related protein 1)
- NR1H3 (nuclear receptor subfamily 1 group H member 3)
- NR1H4 (nuclear receptor subfamily 1 group H member 4)
- PEX7 (peroxisomal biogenesis factor 7)
- PHYH (phytanoyl-CoA 2-hydroxylase)
- PROC (protein C, inactivator of coagulation factors Va and VIIIa)
- RB1CC1 (RB1 inducible coiled-coil 1)
- RELA (RELA proto-oncogene, NF-kB subunit)
- RIGI (RNA sensor RIG-I)
- SERPINC1 (serpin family C member 1)
- SOCS1 (suppressor of cytokine signaling 1)
- SPTA1 (spectrin alpha, erythrocytic 1)
- SRSF10 (serine and arginine rich splicing factor 10)
- TBK1 (TANK binding kinase 1)
- TXNIP (thioredoxin interacting protein)
